Disease: sickle cell anemia
Species: Saccharomyces cerevisiae S288C
Database: Alliance of Genome Resources disease annotations
Description: A sickle cell disease that is characterized by the replacement of both of the beta-globin subunits in hemoglobin with hemoglobin S, resulting in a low number of red blood cells, repeated infections, and periodic episodes of pain.
Identifier: DOID:10923
Synonyms: drepanocytosis; HbS disease; HbSS disease; Hb-SS disease without crisis; hemoglobin S disease; hemoglobin S diseases
Parent terms: is a autosomal recessive disease; is a sickle cell disease
Child terms with annotated genes: acute chest syndrome (2)
Evidence codes: IEA electronic annotation

Associated genes (13):
- FOL2 (GTP cyclohydrolase I): implicated via orthology, IEA based on GCH1 (Hsa)
- GLK1 (glucokinase): marker via orthology, IEA based on HK1 (Hsa)
- EMI2 (putative glucokinase): marker via orthology, IEA based on HK1 (Hsa)
- MET12 (methylenetetrahydrofolate reductase (NAD(P)H) MET12): implicated via orthology, IEA based on MTHFR (Hsa)
- HEM2 (porphobilinogen synthase HEM2): implicated via orthology, IEA based on ALAD (Hsa)
- MET13 (methylenetetrahydrofolate reductase (NAD(P)H) MET13): implicated via orthology, IEA based on MTHFR (Hsa)
- HMX1 (Hmx1p): marker via orthology, IEA based on HMOX1 (Hsa) | implicated via orthology, IEA based on Hmox1 (Rno)
- GTT2 (glutathione transferase GTT2): implicated via orthology, IEA based on GSTT1 (Hsa)
- HEM3 (hydroxymethylbilane synthase): implicated via orthology, IEA based on HMBS (Hsa)
- HXK2 (hexokinase 2): marker via orthology, IEA based on HK1 (Hsa)
- BOR1 (Bor1p): implicated via orthology, IEA based on SLC4A1 (Hsa)
- NGK1 (hexokinase): marker via orthology, IEA based on HK1 (Hsa)
- HXK1 (hexokinase 1): marker via orthology, IEA based on HK1 (Hsa)
